Organism: Homo sapiens
Source: miEAA, NPInter mature

microRNAs (22):
- hsa-miR-125b-2-3p
- hsa-miR-1264
- hsa-miR-129-2-3p
- hsa-miR-136-3p
- hsa-miR-181b-3p
- hsa-miR-224-3p
- hsa-miR-300
- hsa-miR-329-3p
- hsa-miR-362-3p
- hsa-miR-379-3p
- hsa-miR-381-3p
- hsa-miR-411-3p
- hsa-miR-425-3p
- hsa-miR-4251
- hsa-miR-4303
- hsa-miR-4315
- hsa-miR-4324
- hsa-miR-4329
- hsa-miR-486-3p
- hsa-miR-548t-5p
- hsa-miR-622
- hsa-miR-668-3p

microRNA set: IFNGR1
